Gene set: DNA binding domain, putative
Species: Homo sapiens
Database: Harmonizome dataset InterPro Predicted Protein Domain Annotations
Link: https://www.ebi.ac.uk/interpro/entry/IPR009061
Set type: protein domain
Association: protein-protein domain associations by sequence similarity to domain signatures
Measurement: association by computational motif search

Genes (10):
DACH1, DACH2, FARSB, SKI, SKIDA1, SKIL, SKOR1, SKOR2, SLC30A9, XPA
